# PMC3599046 F2

Organism: Homo sapiens
Source: Enrichr library PFOCR Pathways 2023
Set type: genes read from a pathway figure of a published paper
Resource: https://pfocr.wikipathways.org/

Genes (9):
TLE2, ELL, TAB2, TRAF6, CTSK, TIRAP, CD14, LBP, FADD

Study: PMC3599046
